CDCP1 (Homo sapiens): relations recorded in curated interaction databases

CDCP1 interacts with ADGRG2 (HPRD) [PMID 15174051]; ADRA1B (HPRD) [PMID 15174051]; AGA (HPRD) [PMID 15174051]; AHSG (HPRD) [PMID 15174051]; ALB (IntAct/BioGRID/HPRD) [PMID 15174051]; AMPD3 (HPRD) [PMID 15174051]; AP1M1 (HPRD) [PMID 15174051]; AP4E1 (HPRD) [PMID 15174051]; APOA1 (HPRD) [PMID 15174051]; APOA2 (HPRD) [PMID 15174051]; APOA4 (HPRD) [PMID 15174051]; APOC1 (HPRD) [PMID 15174051]; APOC2 (HPRD) [PMID 15174051]; APOC3 (HPRD) [PMID 15174051]; APOE (HPRD) [PMID 15174051]; ATM (HPRD) [PMID 15174051]; BBC3 (HPRD) [PMID 15174051]; BRD4 (IntAct) [PMID 22761572]; CA9 (BioGRID) [PMID 28692057]; CABLES1 (HPRD) [PMID 15174051]; CAMTA1 (HPRD) [PMID 15174051]; CD82 (BioGRID) [PMID 32555380]; CDC45 (HPRD) [PMID 15174051]; CEP44 (HPRD) [PMID 15174051]; CFB (HPRD) [PMID 15174051].
CDCP1 interacts with CFD (HPRD) [PMID 15174051]; CFH (HPRD) [PMID 15174051]; CFTR (IntAct) [PMID 29924966]; CHKB (HPRD) [PMID 15174051]; CLCA2 (HPRD) [PMID 15174051]; CLK1 (BioGRID) [PMID 26167880]; CLSTN1 (IntAct/BioGRID) [PMID 28514442]; CNOT1 (HPRD) [PMID 15174051]; CRB1 (HPRD) [PMID 15174051]; CROT (HPRD) [PMID 15174051]; CST3 (HPRD) [PMID 15174051]; CTSL (HPRD) [PMID 15174051]; DCAF4 (BioGRID) [PMID 30945288]; DCD (HPRD) [PMID 15174051]; DERL1 (HPRD) [PMID 15174051]; DGKG (HPRD) [PMID 15174051]; DICER1 (HPRD) [PMID 15174051]; DMD (HPRD) [PMID 15174051]; EGFR (IntAct) [PMID 15657067]; F2 (HPRD) [PMID 15174051]; F7 (HPRD) [PMID 15174051]; FBXL14 (BioGRID) [PMID 29973690]; FBXO6 (BioGRID) [PMID 32409323]; FGA (HPRD) [PMID 15174051]; FN1 (HPRD) [PMID 15174051].
CDCP1 interacts with FYN (IntAct/DIP) [PMID 21233420]; GABBR1 (HPRD) [PMID 15174051]; GARIN5B (HPRD) [PMID 15174051]; GCN1 (HPRD) [PMID 15174051]; GFAP (HPRD) [PMID 15174051]; GJC2 (HPRD) [PMID 15174051]; GRAP2 (HPRD) [PMID 15174051]; GSN (HPRD) [PMID 15174051]; HP (HPRD) [PMID 15174051]; HPX (HPRD) [PMID 15174051]; HRAS (BioGRID) [PMID 30639242]; HSPA4 (BioGRID) [PMID 34909679]; HUWE1 (BioGRID) [PMID 34909679]; IGDCC4 (HPRD) [PMID 15174051]; IGHG1 (HPRD) [PMID 15174051]; IGKC (HPRD) [PMID 15174051]; ITGA2 (HPRD) [PMID 15174051]; ITGB5 (HPRD) [PMID 15174051]; ITIH1 (HPRD) [PMID 15174051]; JARID2 (HPRD) [PMID 15174051]; KCNMA1 (HPRD) [PMID 15174051]; KLK3 (HPRD) [PMID 15174051]; KRT1 (HPRD) [PMID 15174051]; KRT10 (HPRD) [PMID 15174051]; KRT13 (HPRD) [PMID 15174051].
CDCP1 interacts with KRT14 (HPRD) [PMID 15174051]; KRT16 (HPRD) [PMID 15174051]; KRT5 (HPRD) [PMID 15174051]; KRT6A (HPRD) [PMID 15174051]; KRT6B (HPRD) [PMID 15174051]; KRT9 (HPRD) [PMID 15174051]; LAT (HPRD) [PMID 15174051]; LCK (IntAct/BioGRID) [PMID 31980649]; LDB3 (HPRD) [PMID 15174051]; LEPR (IntAct/BioGRID) [PMID 28514442, 33961781]; LRFN1 (IntAct/BioGRID) [PMID 28514442, 33961781]; MAN1A1 (IntAct/BioGRID) [PMID 28514442, 33961781]; MIA2 (HPRD) [PMID 15174051]; MYL4 (HPRD) [PMID 15174051]; NCOA3 (HPRD) [PMID 15174051]; NLRC4 (HPRD) [PMID 15174051]; NPHS1 (HPRD) [PMID 15174051]; OBSL1 (HPRD) [PMID 15174051]; OR2T6 (HPRD) [PMID 15174051]; OR3A2 (HPRD) [PMID 15174051]; OR8D2 (HPRD) [PMID 15174051]; PALB2 (HPRD) [PMID 15174051]; PCDH1 (HPRD) [PMID 15174051]; PCED1B (HPRD) [PMID 15174051]; PDE4B (HPRD) [PMID 15174051].
CDCP1 interacts with PDZRN4 (HPRD) [PMID 15174051]; PEG3 (HPRD) [PMID 15174051]; PF4V1 (HPRD) [PMID 15174051]; PLA2G4F (HPRD) [PMID 15174051]; PLAG1 (HPRD) [PMID 15174051]; PLG (HPRD) [PMID 14739293]; POU6F2 (HPRD) [PMID 15174051]; PPBP (HPRD) [PMID 15174051]; PRG4 (HPRD) [PMID 15174051]; PRKCD (BIND/IntAct/HPRD) [PMID 15851033, 21725358]; PRSS3 (HPRD) [PMID 15174051]; QTRT2 (HPRD) [PMID 15174051]; RANBP2 (HPRD) [PMID 15174051]; RANBP3 (HPRD) [PMID 15174051]; RESF1 (HPRD) [PMID 15174051]; RLF (HPRD) [PMID 15174051]; RYR2 (HPRD) [PMID 15174051]; SACS (HPRD) [PMID 15174051]; SCAF1 (HPRD) [PMID 15174051]; SCN5A (HPRD) [PMID 15174051]; SDCBP (IntAct/BioGRID) [PMID 25416956, 32296183]; SEC61B (HPRD) [PMID 15174051]; SEMA6C (HPRD) [PMID 15174051]; SERPING1 (HPRD) [PMID 15174051]; SETX (HPRD) [PMID 15174051].
CDCP1 interacts with SGO2 (HPRD) [PMID 15174051]; SH3BP5 (HPRD) [PMID 15174051]; SLA2 (HPRD) [PMID 15174051]; SLC1A5 (HPRD) [PMID 15174051]; SLC25A13 (HPRD) [PMID 15174051]; SLC9A8 (HPRD) [PMID 15174051]; SORBS3 (HPRD) [PMID 15174051]; SPAST (HPRD) [PMID 15174051]; SPATA31A7 (HPRD) [PMID 15174051]; SRC (BIND/IntAct/DIP/BioGRID/HPRD) [PMID 14739293, 15851033, 21233420, 21725358, 31980649]; ST13 (HPRD) [PMID 15174051]; ST14 (HPRD) [PMID 16007225]; THRAP3 (HPRD) [PMID 15174051]; TIAM1 (HPRD) [PMID 15174051]; TLN2 (HPRD) [PMID 15174051]; TMEM115 (HPRD) [PMID 15174051]; TRAPPC11 (HPRD) [PMID 15174051]; TRIM25 (BioGRID) [PMID 29117863]; TSC22D1 (HPRD) [PMID 15174051]; TTN (HPRD) [PMID 15174051]; TTPAL (HPRD) [PMID 15174051]; TTR (HPRD) [PMID 15174051]; VWA1 (IntAct/BioGRID) [PMID 28514442, 33961781]; YES1 (IntAct/DIP) [PMID 21233420, 21725358]; ZNF232 (HPRD) [PMID 15174051].
CDCP1 interacts with ZNF292 (HPRD) [PMID 15174051].
CDCP1 is in a complex with EGFR (CORUM) [PMID 27495374]; PRKCD (CORUM) [PMID 15851033]; SRC (CORUM) [PMID 15851033, 27495374].